microRNA set: mitochondrial electron transport, ubiquinol to cytochrome c (GO:0006122)
Species: Mus musculus
Database: miEAA, GO Annotations indirect mature

microRNAs (4):
mmu-miR-150-5p mmu-miR-3110-5p mmu-miR-5125 mmu-miR-5127
